BIX-01294
Homo sapiens, Probes & Drugs

Targets (6):
- EHMT1 (euchromatic histone lysine methyltransferase 1): inhibitor; biochemical pActivity 4.42
- MTOR (mechanistic target of rapamycin kinase): cellular pActivity 5.18
- NSD2 (nuclear receptor binding SET domain protein 2): biochemical pActivity 4.39
- EHMT2 (euchromatic histone lysine methyltransferase 2): inhibitor; biochemical pActivity 5.77; cellular pActivity 5.72
- NSD3 (nuclear receptor binding SET domain protein 3): biochemical pActivity 4.02
- KDM1A (lysine demethylase 1A): biochemical pActivity 6.75
